# Monocyte, Brain, Glioblastoma

Organism: Homo sapiens
Source: CellMarker 2.0
Tissue: Brain
Condition: Glioblastoma

Marker genes (1):
- AIF1 (allograft inflammatory factor 1): reported as IBA1; experiment (PMID 33044746)

Cell Ontology: CL:0000576
Papers: Microglia/macrophages express alternative proangiogenic factors depending on granulocyte content in human glioblastoma. The Journal of pathology 2020 (PMID 33044746)
